GO term: intracellular protein transmembrane transport
Species: Arabidopsis thaliana
Database: Gene Ontology annotations
Description: The directed movement of proteins in a cell, from one side of a membrane to another by means of some agent such as a transporter or pore.
Identifier: GO:0065002
Synonyms: intracellular membrane translocation of a protein; intracellular protein membrane transport; intracellular protein transport across a membrane
Parent terms: is a intracellular protein transport; is a protein transmembrane transport
Child terms with annotated genes: SRP-dependent cotranslational protein targeting to membrane, translocation (11); protein import into peroxisome matrix, translocation (1); post-translational protein targeting to membrane, translocation (10); protein transmembrane import into intracellular organelle (47)
Aspect: biological process
Evidence codes: IBA biological aspect of ancestor

Genes annotated directly (2):
- APG2 (Sec-independent periplasmic protein translocase): involved in, IBA
- YMF16: involved in, IBA

Further genes annotated to more specific terms (63):
ALB3, AR192, AT1G48900, AT1G50400, AT1G68730, AT1G78720, AT2G34250, AT2G35795, AT2G36540, AT2G43640, AT3G07910, AT3G09700, AT3G20920, AT3G29760, AT3G48570, AT3G60540, AT4G24920, AT4G26190, AT5G03030, AT5G27280, AT5G28750, AT5G41685, AT5G49500, AT5G50460, AT5G60460,
AT5G61880, ATHSRP54A, CAO, CPFTSY, DAL1, HCF106, LON2, MGE1, PEX1, PEX10, PEX12, PEX13, PEX14, PEX4, PEX5, PEX6, PEX7, PSB29, SCY1, SCY2, SD3, SEC61 BETA, TED3, TIM17-1, TIM17-2,
TIM17-3, TIM23-1, TIM23-2, TIM23-3, TIM44-1, TIM44-2, TIM50, TOC64-V, TOM40, TOM7-2, TXR1, XYLT, ZR3
